GO term: mitotic spindle microtubule
Species: Sus scrofa
Database: Gene Ontology annotations
Description: Any microtubule that is part of a mitotic spindle; anchored at one spindle pole.
Identifier: GO:1990498
Parent terms: is a spindle microtubule; part of mitotic spindle
Aspect: cellular component
Evidence codes: IEA electronic annotation

Genes annotated directly: located in, IEA (10):
CEP295 HAUS1 HAUS4 HAUS5 HAUS7 HAUS8 LOC102165761 MAP1S SKA1 TUBG2
